Transcription factor: Gata3 (GATA binding protein 3) (part 1 of 4)
Species: Mus musculus
Database: UniBind robust binding sites
Method: ChIP-seq peaks with a well-placed motif match, within 1000 bases of a transcription start site; from most of the collection's experiments

Genes with a site, most supported first (10403):
ENSMUSG00000102363 Gm37856 Tcf3 Mir1931 Itk Gm12195 Zfp207 Irf9 Eif3d Il2rb Slc25a23 Zdhhc24 Celf2 Fpgs Stk40 Fbl ENSMUSG00000109015 Lsm4 Ttc13 Fam124b Cab39 Pwwp3a Cep68 Wsb1 Rpl19
Map2k6 Smad5 ENSMUSG00000098328 ENSMUSG00000098614 ENSMUSG00000098732 C730014E05Rik Gm50017 Gm14140 Sumf2 Rasgrp4 Nucb1 Arv1 Mapk6 4933433G15Rik Mto1 Gm17324 ENSMUSG00000104351 Vps53 Brms1l Zfp213 Fech Ptpn2 Got1 Ciz1 Rasgrp1
Ralgapb Trmo Cxcl9 Gm26628 Kcnj8 Inka1 ENSMUSG00000088955 Acsl4 Pcmt1 Ift20 Tnfaip1 Tspoap1 Isca2 Npc2 Ccdc85c Edn1 Gm48163 Tnfrsf19 Dlg1 Traf7 Snord60 Rab26os ENSMUSG00000069554 Mir7007 Parail
Grin2d Gm45614 ENSMUSG00000099025 Gclc Ccr8 P2ry10 ENSMUSG00000104509 Sde2 Il9r Gm11188 Cltc Arl4a Dio2 Gm26512 Ddx41 ENSMUSG00000114633 Fastkd3 Mtrr Gm41043 Gm49734 ENSMUSG00000087066 Satb1 ENSMUSG00000092966 Itprip ENSMUSG00000081801
Gpr171 Ripk2 Dnajb6 ENSMUSG00000053121 Cnot4 Gm43963 Slc2a3 Ndufa9 Arhgdib ENSMUSG00000055446 Zfp553 Ap1m1 Hyou1 ENSMUSG00000111088 Rab8b ENSMUSG00000093217 Gm37707 Nek7 Gm46246 Tor3a Gm48189 Gm17745 Gm12053 Snord118 Gm12306
Scrn2 Rptor Ttc32 Gm16084 ENSMUSG00000097476 Card6 C230037L18Rik 1700022E09Rik Amdhd2 Uqcc4 Crem Mbd1 Ms4a6b ENSMUSG00000100529 Gm45116 Aif1l Stk39 Eif3j1 ENSMUSG00000104603 Cdc42se1 Mllt11 Kif2c Arid1a Usp48 Stap1
Kdm2b Slc35b4 Borcs5 Atf7ip Gm44140 Gm32031 ENSMUSG00000098322 Dctn6 Cdh1 Slc7a5 ENSMUSG00000074052 Stt3a Gm26787 Gm47175 Stra6 Cish Gm29114 Gm37772 Ptprc Fam20b Tmem259 Sf3a2 Plekhj1 Chst11 Dtx3
F420014N23Rik ENSMUSG00000092626 Adap2 F2rl2 Poc5 Dimt1 Gm18945 Bcdin3d Nlrc3 Senp7 Samsn1 Mocs1 Gm20540 Lpin2 Rbm27 Gm4013 Btaf1 Ntng2 6530402F18Rik Accs Plagl2 Pofut1 Mbnl1 Lef1 Lef1os1
Casp9 Lin54 Lrrc8c Mepce Zcwpw1 Akr1b1 ENSMUSG00000108010 Gm20696 Eif4e3 Gm45713 Flt3l Spty2d1 Slc68a2 Cdr2 Or13a19 Mfhas1 Mthfsd Zfpm1 Gm29395 Mapkapk3 Rbmx2 Tab3 Uggt1 Lax1 Akap12
Trappc3l Cct2 Eif4enif1 Psmd3 H2bc6 ENSMUSG00000080741 H2bc4 ENSMUSG00000086324 Btla Ticam1 Urm1 ENSMUSG00000108210 Hoxd8 Gm10801 Rbm39 Eya2 Gm37170 AI504432 Ostc Eif4e Slc25a51 Ppp1r8 Gm26608 Insig1 Wfs1
Dhx15 9230114K14Rik Cops4 ENSMUSG00000087786 Gm35315 Gtf3a Herc3 Eif2ak3 Fxyd4 Tigar Ltbp4 Mrps12 Sars2 Plekha4 Ppp1r15a Chaserr Tnfrsf26 E230032D23Rik Pik3r2 ENSMUSG00000100691 Lonp2 Chordc1 Cd3e Yod1 Btg2
Gm37552 Ivns1abp ENSMUSG00000100954 Gpx4 Irak3 Esyt1 Snora9 Snhg15 2310033P09Rik ENSMUSG00000072898 Pemt Ints2 Mmd Plekhm1 Bzw2 Pygl Rala ENSMUSG00000113528 Cxcl14 Lrp12 Ppp1r16a ENSMUSG00000088219 Pacsin2 Nxpe3 Tiam1
Gm15947 Zfp414 Ndfip1 Neat1 ENSMUSG00000098543 ENSMUSG00000098974 ENSMUSG00000098986 Ddb1 Tkfc Pip5k1b 1700001K23Rik Gm37520 Enkur Thnsl1 Slc2a6 Slc25a25 Ggta1 Rpl35 Morrbid Ttll9 Tspyl3 ENSMUSG00000036381 ENSMUSG00000104835 Ddost Rundc3b
Rsbn1l Rfc1 Selplg Hmgb1 Trbv5 Gadd45a E230016M11Rik Gm42889 Cd69 Hnrnpl Capns1 Art2b Rbbp6 Lcmt1 Srcap Bub3 Gm45266 Zfp426 D630033O11Rik Trex1 Csrnp1 Mgat4a Dnpep Lct Or10aa1
Fam229b Zbtb7a Nr2c1 Cs Osm Bod1 Fnip1 Or5af1 Aldh3a2 ENSMUSG00000089404 Cdc27 Myl4 Snord104 Gm22711 ENSMUSG00000105884 ENSMUSG00000085636 ENSMUSG00000043993 Dtnb Arl4aos Ltbp2 Wdr20 Ssr1 Cast Rec8 ENSMUSG00000088749
Gm24041 Ptp4a3 Hdac7 Mtch1 U2af1 Zfp763 Ccnd3 Atl3 Fth1 Cd274 Spopl Pacsin3 Gm10800 Cops2 Galk2 Acss1 E130215H24Rik ENSMUSG00000104092 Supt20 Sh2d2a Mef2d Gm43005 Slc39a8 Rlf Nub1
Lrrc8d Gfi1 Cdk8 Slc46a3 1600020E01Rik Aak1 Lpar5 Gm26810 Kash5 Lyrm1 Ino80e Hirip3 Rrad Gm33023 Gm37082 Cmc1 Gm17399 Gm14636 Cops9 Gm37779 Kdsr Tsn Ikbke Ctse ENSMUSG00000089429
Adat3 Scamp4 Rdh1 Rdh16f1 Igfbp4 Dcakd Icam2 Prkar1a ENSMUSG00000112971 Prss16 Arl15 Il17rb Chdh Prmt5 Gm16137 Slc39a4 Krt80 Gm35853 Magef1 Liph Lix1 Ergic1 Gata3 Trdmt1 Fnbp1
Med19 Tmx2 Gm28635 Dstn Fam110a ENSMUSG00000088229 C030034L19Rik Gm37537 Hspa4l Ndufc1 Pip5k1a Sema6c Clcc1 Dnaja1 Mir207 Srsf10 Hnrnpr Fbxo42 Mrps18c Helq Gm43511 ENSMUSG00000090030 Rasal1 Gm15749 Mir3965
Lrwd1 Alkbh4 Glcci1 A430035B10Rik Zfp800 Ppm1k 0610005C13Rik Arhgef17 Gm45236 Dcun1d3 Rln3 ENSMUSG00000076382 Gm10717 Atg4d Chek1 Adpgk Tmod3 Lrrc1 Ttk Nicn1 Elp6 Ccrl2 Gm47050 Hmgn5 Slc25a53
Il1rl2 Ercc5 Hjurp Cop1 Cd46 L3mbtl3 Hsf2 Hk1 Hk1os Lgr5 Gm12041 Zrsr1 Ublcp1 ENSMUSG00000092889 4930597A21Rik Maml1 Xtbd1 Gm12223 Zfp867 ENSMUSG00000086674 Crk Slfn2 ENSMUSG00000064856 Unc13d Fntb
Churc1 Rab15 Ddx24 ENSMUSG00000100071 Arsb Gm47210 Fam169a Gm48876 Osgep Apex1 Lrp10 ENSMUSG00000115767 Eef1akmt1 1700039M10Rik Sacs Sub1 Drosha 6030458C11Rik Trps1 Mir1907 Sco2 Gm25897 Cpox 4930578N18Rik Gm49704
Scaf8 Gm21926 Zfp946 Rhot2 Rab11fip3 Fbxo11 Gm49968 Hsd17b4 Smad7 Malat1 Gm37376 Cutc Cox15 Lzts2 Man1b1 Naif1 Phf19 Rbm43 Tmx4 Snord17 Cnbd2 Scand1 Gm14291 Rab13 Inka2
ENSMUSG00000083872 ENSMUSG00000082367 Dcaf12 Zbtb5 Tnfsf8 Dmac1 ENSMUSG00000095676 Mnmip1 Psmb2 AU040320 Ncdn Pink1 ENSMUSG00000098364 Aldh4a1 Plekhg5 Gm25982 Gm37090 Crot ENSMUSG00000099209 Gm37153 Tmub1 ENSMUSG00000105858 En2 Gm40304 Gm43499
Gm42602 Gm42601 Ttc28 Cox6a1 ENSMUSG00000107288 Gm10064 Rcc1l B230377A18Rik Por Ufsp1 Mir8116 Gm43195 Card11 Slc23a4 Gm20705 Efcab12 Rad52 ENSMUSG00000097831 2310001H17Rik Gm17088 Cnot3 Zfp780b Zfp74 ENSMUSG00000063623 Hpn
ENSMUSG00000108620 Mfge8 Gm45312 Palb2 Aldoa ENSMUSG00000108760 Gm45342 Rab8a Gm16091 ENSMUSG00000110386 Mon1b Aprt Sprtn Exoc8 Ift46 Rpl4 Zwilch Hacd3 Snx22 Mei4 Plscr2 U2surp Gm28424 Sacm1l Dkc1
Arhgef9 Snx12 Foxo4 Mrpl15 Tex30 Cflar Gm37039 Scly Gm26616 Suco ENSMUSG00000105249 Creg1 Ndufs2 Atf3 Gm37942 Hint3 Traf3ip2 Gm16364 Gtf3c6 ENSMUSG00000065870 Snord3a 4930467K11Rik Dnajb12 Tjp3 ENSMUSG00000112289
Ikzf1 ENSMUSG00000073145 Aftph Sptbn1 Or2y11 Hnrnph1 Phykpl Uqcrq Tlcd1 Nlk Cdk5r1 Mfsd11 Socs3 Arhgap5 Pnn Golga5 Ercc6l2 Erap1 Rfesd Pde4d Fhit Hesx1 Trav6-4 Mrpl52 Ccar2
Kbtbd7 ENSMUSG00000115821 Fam227a Rangap1 Dennd6b Cacnb3 Spats2 Mcrs1 1700120C14Rik Acvrl1 Ube2l3 Dnajb11 Tbccd1 Ccdc50 Ppp1r2 Ncbp2 Ncbp2as2 Ift57 ENSMUSG00000117039 Kremen2 Tedc2 ENSMUSG00000049124 Fam234a Yju2 Gm16712
Map3k2 Mir6361 Spire1 Tmx3 Gm37975 ENSMUSG00000090157 Mir1955 Gm13982 Tmem62 ENSMUSG00000105465 Nop56 Snord110 Mkks Slx4ip Gm56450 Gins1 ENSMUSG00000064422 Mynn ENSMUSG00000074513 Cct3 Tsacc Arhgef2 ENSMUSG00000093390 Entrep3 ENSMUSG00000086718
Pias3 Dennd2c Gm43581 Rpf1 Gm24395 AI606473 Lhx8 Sdcbp Zfp292 Aptx Alg2 Sec61b Gm27046 Mllt3 Gm12631 Coa7 Txndc12 Btf3l4 Plk3 Rps6ka1 Slc30a2 Rsrp1 Tnfrsf14 Pank4 Slc4a1ap
Supt7l Ppp1cb Tec Ankrd17 Taok3 Mrps17 Sbds Tyw1 Pop7 9130604C24Rik Zfp655 Gprin3 Qrfprl Tatdn2 Washc2 9530062K07Rik Ninj2 Gm15856 Gm47861 Cmas ENSMUSG00000085039 Ttyh1 Gm18973 Zfp14 E130208F15Rik
Pdcd2l Rhpn2 Gm32633 Gm15635 Arl6ip1 Polr3e ENSMUSG00000089631 Tnnt3 Lig4 Gm45555 Leprotl1 Ppp1r3b Atp13a1 Zfp866 Asf1b Gm10644 Ddx19a Gse1 1700016A09Rik Spg21 Zfp949 Gm47416 Abhd14b Abhd14a Dcaf1
Slc6a8 Rpl10 Cysltr1 Gm15261 Clk1 Ppp1r15b Mrps14 Slc19a2 Cd247 Arg1 ENSMUSG00000112758 Zbtb24 Asf1a Lims1 ENSMUSG00000112082 Gm34983 Usp34 Mgat1 Canx Tcf7 Eif4a1 Hic1 Fam222b Znhit3 Top2a
Gm11674 Kctd2 Chmp6 Baz1a Gm20403 Gm47650 Siva1 Ighv1-67 H2ac13 H2bc13 ENSMUSG00000105014 H2bc15 H4c6 ENSMUSG00000100760 Ninj1 Simc1 Zfp595 Tmem167 Ankra2 Utp15 Tnpo1 Rad17 ENSMUSG00000078941 Atxn7 Rtraf
A430057M04Rik Trav6n-6 Cab39l Setdb2 Hmbox1 Ints9 Fyb1 Zfp706 Cyrib Gm49413 Josd1 Prr13 ENSMUSG00000099099 Anks3 Dnaaf8 ENSMUSG00000076039 Gm31814 Slc49a4 Gm7912 Mlst8 Nrtn Ypel5 Gm24492 Wac ENSMUSG00000117505
Apc Smim3 Seh1l Gm26910 4930546C10Rik Sf3b2 Gm50203 ENSMUSG00000098462 Lpxn Psat1 Smc5 Pabir1 Cstf2t Pprc1 Pdcd4 Zdhhc6 Vti1a Optn Gm13219 Il2ra Gm13547 Ttll11 Gorasp2 Gm26558 Wipf1
Nup35 Zswim2 Tfpi Shf Cst7 Psmf1 Zmynd8 Tpd52l2 Actl6a Exosc9 Elf2 Gm37488 Gmps Rsrc1 ENSMUSG00000092876 Mir3093 Mir9-1 Khdc4 Gm43714 Ecm1 Nudt17 Cd160 Kcna2 Gbp3 ENSMUSG00000048652
Nbn Trmt10b Pde4b ENSMUSG00000082592 Ccdc30 Oscp1 Snora16a Snhg12 ENSMUSG00000105911 Snora44 ENSMUSG00000064949 Cnr2 Padi4 Bloc1s4 Gm43701 C030018K13Rik Guf1 ENSMUSG00000107291 Klhl8 Gm17122 Ankrd13a 4930515G01Rik Mafk Trbv12-2 ENSMUSG00000102988
Nt5c3 Vmn1r4 Polr1a Emc3 Fancd2 Trim28 Pvr ENSMUSG00000090075 Zfp790 Gm44816 Lin7b Gm5331 Mir6416 Polg ENSMUSG00000108599 Nmb Picalm 2310010J17Rik Ddias Prcp ENSMUSG00000108985 Fhip1b Nfatc2ip Gm18561 1700008J07Rik
Ap2a2 B430010I23Rik Tmem192 Gm45242 Calr ENSMUSG00000087685 Ccdc102a Ctcf Agrp Gm5914 Pla2g15 Ddx19b Gan Gm47964 Sdhd Timm8b Cyp11a1 Zfp609 Nedd4 Cep63 Anapc13 ENSMUSG00000103968 Prickle3 Gm14703 Rps4x
Tcf24 Neurl3 Il1rl1 Casp8 Icos Rpe Asic4 Cul3 Dis3l2 Asb1 Clasp1 Mr1 Kcnj10 Ahctf1 ENSMUSG00000073486 Rrp15 ENSMUSG00000097784 Gm48614 Bclaf1 ENSMUSG00000069713 Ahi1 Gm31992 ENSMUSG00000112212 Gm49339 Lilrb4b
Psap Gm47015 2310011J03Rik Gng7 Tmpo Metap2 Zdhhc17 Atxn7l3b ENSMUSG00000097185 Cpsf6 Ppm1h Mir8104 Mirlet7i ENSMUSG00000112237 Gm12042 Rel Dock2 Gm12148 Havcr2 Zfp62 Or2y6 Il5 Hint1 Drg2 Adora2b
Gabarap Rhot1 Cct6b Zfp830 Brip1os Slc35b1 Gm29477 Gip Zpbp2 ENSMUSG00000065767 ENSMUSG00000106014 Cenpo Ptrhd1 Mfsd2b Foxa1 Gm24233 Klhdc1 Gm39473 Tmem229b Rdh11 Zfyve1 Rbm25 ENSMUSG00000113830 Ighv9-4 Ighv1-47
Ighv1-71 H1f1 Gm48192 Pcbd2 Ctla2a Gm49391 Xrcc4 Ptcd2 Mrps27 ENSMUSG00000052293 Il6st Zbtb35 Dcp1a Ncoa4 Ptger2 Gm49364 Gnpnat1 Tmem253 Or4e2 Trav6-1 Traj8 Oxa1l Ipo4 Gm48447 Cdadc1
Dleu2 Gm5464 1700108F19Rik Gm30246 Tars1 Ubr5 Gm49014 Ankrd54 Enthd1 Mcat Brd1 Creld2 Alg12 Pus7l Irak4 Ddx23 Dip2b Soat2 Pcbp2 Crkl Gm15729 Dynlt2b 4932412D23Rik Gramd1c Cd200r4
Cd200r3 Trat1 ENSMUSG00000022639 Gbe1 Tmem242 Ezr Sft2d1 4930506C21Rik Gm49987 Zscan10 Syngr3 Axin1 Rpl10a Gm49889 ENSMUSG00000088406 H2-K2 Tnf ENSMUSG00000106106 Foxp4 Rab5a Plin3 Sos1 Hrh4 Gm5969 Tmco6
Gm50221 ENSMUSG00000118294 Cd226 Gm45871 Scyl1 Mark2 Pepf Tmem132a Fra10ac1 Tm9sf3 Armh3 4930505N22Rik 4833407H14Rik Prdx3 Tubb4b Gpsm1 Abl1 Gm13427 LOC139307843 Gm44063 Sp3os Kbtbd4 Ndufs3 Alkbh3 Rag2
Ccdc9b Zfyve19 Gm25857 Nanp 1700030C14Rik Nfatc2 Cass4 Ect2 1700125G22Rik Bltp1 ENSMUSG00000104166 Shox2 Gm25919 4930402C01Rik Sf3b4 ENSMUSG00000097204 Slc16a1 ENSMUSG00000000562 Gm53046 ENSMUSG00000088185 Snora24 ENSMUSG00000104960 Rpl34 Gm42997 Gm30648
Gm5281 ENSMUSG00000106439 Fam219a Dnai1 Trim14 Gm16731 Galnt12 Susd1 Rraga Gm12646 Gm12801 ENSMUSG00000083957 Foxd2 Foxd2os Guca2a Ndufs5 Park7 Tnfrsf9 Cldn12 Gm43809 Gm43176 Gm42646 Atp8a1 Gm5108 ENSMUSG00000107061
Ccng2 ENSMUSG00000098393 Pole Gm42489 ENSMUSG00000104576 Med13l Dtx1 Kntc1 Rsrc2 Bri3bp Asl Pot1a Ahcyl2 ENSMUSG00000104326 Lrrc61 Gimap8 Kdm3a Gm43890 Tex261 Rab7 Crbn Rad18 Dcp1b C3ar1 Necap1
Tapbpl Gabarapl1 ENSMUSG00000097675 Crebl2 ENSMUSG00000087302 Gm44698 Zfp60 Lgals7 ENSMUSG00000108926 Gramd1a Gm10640 Isg20 Gm21057 Ctsc Xrra1 Spcs2 Ucp2 Stard10 Gm45687 Uqcrc2 Kdm8 Spns1 Eif3c Gm25579 Ppp4c
Mylpf Tbc1d10b Dctpp1 Stx4a Ing1 Ubxn8 Slc25a4 Pgls Nfix Tnpo2 Got2 ENSMUSG00000104168 Cyb5b Mphosph6 ENSMUSG00000074065 Cotl1 Cyba Fanca Kbtbd3 Birc3 Sesn3 Acp5 Nfrkb Tmem218 Zfp202
Gm47596 Slc35f2 ENSMUSG00000095892 Gm27231 ENSMUSG00000111827 4930554C24Rik Ccr1 Nono Ogt Nxt2 Tlr7 Lactb2 ENSMUSG00000089767 Gm8357 Coq10b ENSMUSG00000103030 Bzw1 Plekhm3 Acadl ENSMUSG00000093956 ENSMUSG00000093843 Otos Capn10 Stk25 Gm28536
Mapkapk2 Snrpe Ptpn7 Gm25663 ENSMUSG00000102837 Vamp4 Nuf2 Gm37502 Atf6 ENSMUSG00000053925 Ppox Gm26801 Psen2 Degs1 Smyd2 ENSMUSG00000097416 Hsd11b1 Ulbp1 Lrp11 Ccdc28a ENSMUSG00000096977 Amd1 Anapc16 Ascc1 Hnrnph3
Pbld2 Tfam Zwint Specc1l Agpat3 Abca7 Gm47697 Txnrd1 Appl2 ENSMUSG00000054027 Tmtc2 Gm15663 Glipr1 Glipr1l3 Dctn2 Spryd4 Timeless Gm26347 Selenom Gm11958 Ccdc117 Peli1 Commd1b Ebf1 Gm37695
Clint1 Garin3 Gm12185 Tgtp1 Snord49b Snord49a 2410006H16Rik Acap1 Gm21988 Rnasek Pld2 ENSMUSG00000072768 Inpp5k Dbil5 Gemin4 Myo18a Bltp2 Evi2b Crlf3 Atad5 Zfp652 Zfp652os Rdm1 Cpsf4l Atp5pd
6030468B19Rik Cyth1 ENSMUSG00000064663 Hif1a Gm30025 Cox16 Pcnx1 Rin3 Wars1 Wdr25 Adss1 Akr1e1 ENSMUSG00000094772 Lgals8 H2bc12 H3c3 H2bc3 H2ac5-ps ENSMUSG00000106595 Nedd9 Ranbp9 Faf2 Gm47587 Mterf3 Gm17039
Gm28044 Zfp953 ENSMUSG00000050334 Pdhb Oxsm Gm47794 Gm6773 Gm48395 Usp54 ENSMUSG00000099966 Ppif Gm49202 Bmpr1a Gm17110 Psmc6 Ddhd1 Mir5131 Gmfb Chd8 Gm43766 Tox4 Rab2b Traj15 Traj14 Cdh24
Gm17606 Acin1 1700123O20Rik Psme2 ENSMUSG00000097997 ENSMUSG00000098626 Stc1 ENSMUSG00000114833 Gm49170 Diaph3 Bora Mzt1 Gpr18 Gm49236 Ggact 4930594M22Rik Oxct1 ENSMUSG00000087221 Ttc33 ENSMUSG00000087532 ENSMUSG00000093021 Gm49312 Gm8705 Angpt1 ENSMUSG00000097805
Emc2 Gm10373 ENSMUSG00000115693 Top1mt Maff Apobec3 Rpl3 ENSMUSG00000105167 Aco2 Phf5a Smim45 Mapk8ip2 Tmbim6 Cbx5 Spag6l Rfc4 ENSMUSG00000116733 Gm26569 Olfr184-ps1 Nsun3 Gm30726 D16Ertd472e ENSMUSG00000116782 Runx1 ENSMUSG00000085329
Serac1 Gtf2h5 Zfp13 Hagh Fahd1 ENSMUSG00000094785 Gm19412 Tsbp1 ENSMUSG00000082103 Csnk2b Gpank1 Atat1 H2-T24 H2-M3 Polh Xpo5 Ccny Cetn1 Mocos Wdr36 Pkd2l2 n-R5s25 Gm50409 Iigp1 Pcyox1l
ENSMUSG00000065922 Tm7sf2 Foxd4 Il33 Ankrd22 Tnks2 Lgi1 Pdlim1 Gm27042 Crtac1 R3hcc1l Gm50394 Smc3 Gm50402 Olah Il15ra Stam Stamos Gm13357 Mir181a-2 Phospho2 Cfap210 Calcrl Api5 Nat10
Qser1 Rcn1 Slc12a6 Chchd5 Abhd12 Actl10 Ndrg3 Mocs3 Dpm1 ENSMUSG00000093752 Tnik Zfp639 Mfn1 Dnajc19 Ankrd50 Mgarp Nmd3 Etfdh 4930579G24Rik Trim2 S100a6 Gm43121 Cd101 ENSMUSG00000089664 Mir1956
Otud6b ENSMUSG00000083887 Jun Tut4 Tmem69 Tesk2 Dmap1 Nfyc Zbtb8os Szrd1 Pik3cd Steap1 Chpf2 ENSMUSG00000106834 Gm42569 Gm43057 1700028K03Rik Oasl2 Bicdl1 Vsig10 ENSMUSG00000072688 Rhof Gm38082 Ap4m1 Mcm7
2310047D07Rik Impdh1 Gm13844 Trbv23 Casp2 Pde1c Mrps25 Gm44079 Cacna1c ENSMUSG00000055818 Olr1 Ergic2 4732416N19Rik Tarm1 Tfpt Prpf31 4632433K11Rik Zbtb45 Bbc3 Zfp94 Pinlyp Xrcc1 Gsk3a Cic Pafah1b3
B9d2 Fbxo27 Cox7a1 Uri1 Zfp141 Lrrc4b Atp10a Man2a2 Zscan2 Ramac Gm45188 Nrip3 Psma1 Gm44652 Gm15774 Nsmce1 Fbxl19 Kat8 Sec23ip ENSMUSG00000109137 Mki67 Chid1 Tspan32 Mcph1 Tacc1
ENSMUSG00000094041 Adgrg3 Rnf166 Ctu2 Spg7 Msantd4 Maml2 Ilf3 Smarca4 Anln Prdm10 4930546K05Rik Cd3g Gm7435 Rplp1 Dpp8 Gm55596 Herc1 Gm37710 C920006O11Rik Cep70 Gm38327 Tlr9 Arpp21 Wdr13
Sash3 Hprt1 Arhgef6 Ikbkg Pja1 ENSMUSG00000082939 ENSMUSG00000084645 Tmsb4x Gm38342 Dst Vwa3b Gm28177 Gm37863 Gm20257 Wdr12 ENSMUSG00000102549 Ikzf2 A630095N17Rik Dtymk St8sia4 Gin1 Ppip5k2 Tmcc2 Csrp1 Gm37799
Gm37101 Dennd1b Gm37045 Niban1 Cd244a Spata45 Ppil4 Ginm1 4930598N05Rik Tnfaip3 Pde7b ENSMUSG00000111227 Sgk1 Akap7 Supv3l1 4930507D05Rik Ccar1 Egr2 Cabin1 Polr2e Ric8b Gm47591 Gm32468 Tmcc3 Cep83
Cep83os ENSMUSG00000089146 Gm48507 Gm48851 Avil H2az2 Snrnp25 Lcp2 C1qtnf2 Gm16170 LOC118567943 Csf2 Rapgef6 Slc36a1os Zfp39 ENSMUSG00000086063 H2bc27 Mrpl55 2610507I01Rik ENSMUSG00000098502 Tvp23b Spem2 ENSMUSG00000105100 Mir7653 Slc13a2
Poldip2 Vma12 Utp6 Slfn5 ENSMUSG00000088091 Srsf1 Gm11508 Ankrd40 Gm11592 Cdk12 Tmem101 ENSMUSG00000086283 Efcab3 Gm11653 Pecam1 Milr1 ENSMUSG00000086078 Nup85 Acox1 Ten1 Asxl2 1110002L01Rik Gm48607 ENSMUSG00000113774 Scin
ENSMUSG00000064489 Mgat2 Batf Vipas39 Gm20702 ENSMUSG00000092683 ENSMUSG00000092737 ENSMUSG00000092748 ENSMUSG00000104594 Ighv1-58 Ighv1-78 Inhba Trim27 H4c12 Vmn1r211 H4c3 Tmed9 Ctsm-ps Gm47418 Lysmd3 Gm48712 Hexb Mast4 Ppwd1 Cenpk
Cwc27 Srek1ip1 Gm15326 Gm37427 Slc38a9 Pelo Tmem267 3110070M22Rik Gng2 Arf4 ENSMUSG00000090861 Fbxo34 Traj2 Traj1 Cmtm5 Dcaf11 ENSMUSG00000053588 Micu2 ENSMUSG00000097303 Kctd9 Cdca2 Siah3 Tsc22d1 Gm49199 Dap
Rnf19a Col14a1 Derl1 Ndufb9 Tatdn1 Efr3a Dgat1 Apol8 Mrtfa Spryd3 Slc61a1 Hnrnpa1 Zfp597 Tnp2 Txndc11 Hic2 Gm49573 Dgcr6 Klhl6 Bdh1 Gm15743 Tnk2 Fam162a Stfa3 Eaf2
Golgb1 Gm49599 Gm49735 Nfkbiz Zbtb11 Pros1 Gm45029 Cct8 B130034C11Rik B3galt5 3300005D01Rik Ppp2r1a Gm49761 Bicdl2 E4f1 ENSMUSG00000118107 ENSMUSG00000066170 ENSMUSG00000097714 Mapk14 Ddx39b Gm22589 ENSMUSG00000090556 Tomm6 Tomm6os Gm20596
Gm41600 Man2a1 Gm49910 Calm2 Zfp438 Ttc39c Gm41693 Ndufa2 Ik Gm23205 Nr3c1 Dtwd2 Gm16283 Dmxl1 4930503L19Rik Stard6 Cxxc1 Epg5 Ctsf Ehbp1l1 Gm16538 Dagla Gnaq Tjp2 4931403E22Rik
Gm50210 Actr1a Stn1 ENSMUSG00000097636 Atrnl1 Taf3 ENSMUSG00000103570 Itih5 Ankrd16 Fbh1 Gm37499 Arl5b Nsun6 Arhgap21 Gm13375 Miga2 Ntmt1 Hspa5 Zeb2 Zeb2os ENSMUSG00000088340 ENSMUSG00000088302 Slc35c1 Ext2 Alkbh3os1
Iftap Ivd Gchfr Sord Gm24409 Mertk Itpa Hao1 Kcns1 Ube2c ENSMUSG00000086453 Zbp1 ENSMUSG00000082641 Hltf Il2 Il21 Gm43822 Gm5148 B3galnt1 Gm24150 Cd1d2 Gm37584 Lysmd1 Scnm1 Prune1
Mindy1 Ctss ENSMUSG00000093507 Gm42743 Gm20628 H2bc18 Gdap2 Wdr3 Gm43062 Gm43149 Ptpn22 Rbm15 Zzz3 Gm24016 Rps20 Gm23423 Rbm12b1 ENSMUSG00000087049 Lyrm2 Slc35a1 Ccdc180 Rnf20 Rgs3 Gm11209 Junos
Fam151a Ttc39a Spata6 Elovl1 Svbp Rbbp4 Themis2 Wdtc1 Necap2 Nadk 5031425E22Rik Xrcc2 Slc5a6 Atraid Prr14l Ywhah Slbp Man2b2 Gm42466 Cwh43 Gm34648 Cxcl2 Sec31a Gm36793 Hsd17b11
Cit Gm38102 Eif4h Gm43500 ENSMUSG00000081228 Eif2ak1 Pds5b Foxp2 Garin1b Atp6v1f Bpgm Tbxas1 Trbv1 Gm38276 Trbv12-1 ENSMUSG00000108117 ENSMUSG00000044867 Spmip4 Pcgf1 Tprkb Nat8f1 Lrig1 Shq1 Gm26982 H1f8
Plxnd1 Rassf4 Hnrnpf Bid Gm44260 Pex5 Klrk1 Gm43982 Gm44238 St8sia1 Arhgef1 Bckdha Plekhg2 Tmem147 Tmem147os Faap24 Klk8 2310002F09Rik Tph1 ENSMUSG00000108427 Pex11a Wdr93 Gm44851 Gm44996 Gm23479
Stim1 Trim68 Tpp1 Zfp771 ENSMUSG00000108531 Gm44672 Pstk Abraxas2 Cfap46 Rpl21-ps13 Gm16201 ENSMUSG00000110092 Tspan4 Tnfrsf22 Zfp358 Cers4 Ido1 Ash2l Saraf Gm6213 Asah1 Stox2 Klhl26 Map1s Mvb12a
ENSMUSG00000093276 Gypa Man2b1 Matcap1 ENSMUSG00000110611 Pskh1 Pkd1l3 Zfp1 Zdhhc7 A130014A01Rik Spire2 Gm31718 Ccdc82 Icam4 Slc44a2 Gm39302 Gm38346 Gm23326 Cep164 Gm47237 ENSMUSG00000110930 Snupn Ptpn9 Neil1 Commd4
Ppcdc Tle3 ENSMUSG00000074256 Parp16 Ca12 Anxa2 Gtf2a2 Tcf12 Ppp2r3a Ifrd2 Gm16343 Traip Uqcrc1 Gm4644 Mlh1 Epm2aip1 Xylb ENSMUSG00000111639 5830454E08Rik Tcaim Otud5 Ddx3x Maoa Ndufa1 Rnf113a1
Fam3a Pgk1 Gla Hnrnph2 Phf8 Gm15232 Terf1 Hs6st1 Arid5a Tgfbrap1 Gm28906 Gls Stk17b Ankrd44 Ndufb3 Hycc2 Idh1 Mir1928 Gm28100 Armc9 ENSMUSG00000095281 D2hgdh Relch Pign Phlpp1
Gm20753 Zranb3 R3hdm1 F730311O21Rik Plekha6 Ipo9 Tmem9 Camsap2 Gm37423 Gm37604 Glrx2 Uchl5 Ro60 Gm29170 Rgs1 Rbm3-ps Tor1aip1 Tor1aip2 Gm37052 Slamf9 Kmo Nvl Cnih4 Cnih3 Lbr
Trp53bp2 ENSMUSG00000073482 Disp1 Rab3gap2 Vash2 Gm37074 Ppp2r5a Gm37349 Utp25 Fbxo5 Mtrf1l Gm48546 Ifngr1 Gm9767 Tmem200a Samd3 Cdk19 Hace1 Ascc3 Lilrb4a Oit3 Mcu ENSMUSG00000071280 Micu1 Vps26a
ENSMUSG00000088674 Ctnna3 Tmem26 Ddt Mcm3ap Ybey Tspear Zfp938 1500009L16Rik Hsp90b1 ENSMUSG00000092686 Ttc41 Gm16268 Gm48868 Nudt4 Rab21 Gm47899 Ifng Gm49751 Avpr1a Ddit3 ENSMUSG00000092384 LOC139637967 ENSMUSG00000087111 Xbp1
Pgam2 Myo1g Fignl1 Hnrnpab ENSMUSG00000049427 Lyrm7 G3bp1 Or9e1 Or2b11 Med9 Med9os Rasd1 Natd1 ENSMUSG00000082032 Prpsap2 ENSMUSG00000087120 Trpv2 Wrap53 Trp53 Xaf1 Ncbp3 Rpa1 Smyd4 Nufip2 Nek8
Ccl1 ENSMUSG00000082726 Ccl5 Brip1 Tmem100 Luc7l3 Atp5mc1 Ormdl3 Odad4 Cnp Nbr1 Brca1 ENSMUSG00000065820 4930417O22Rik Mpp2 Kif18b Smarcd2 Cep95 Ddx5 Gm11656 Rgs9 Cdc42ep4 1700092K14Rik Snhg16 Tha1
Mafg Dtnbos Rhob Laptm4a Gm48605 Gm22748 Rrm2 ENSMUSG00000113669 Atxn7l1 Polr1f Snx13 ENSMUSG00000105488 Ifrd1 Gm7008 Mir1938 ENSMUSG00000112412 ENSMUSG00000096349 Gm22973 Mia2 Gm49384 Tmx1 Daam1 ENSMUSG00000113143 Gphn Gm48226
Pnma1 Fam161b Coq6 Ylpm1 Acyp1 Gm47196 Gm48296 Inf2 ENSMUSG00000102313 ENSMUSG00000102332 Ighv1-62-2 ENSMUSG00000094689 Zmynd11 H3c10 Cdkal1 Gm23206 Dusp22 ENSMUSG00000081905 Gmds ENSMUSG00000113965 Gm47076 Mcur1 Mir6369 Isca1 ENSMUSG00000089875
Dapk1 Cdc14b Zfp369 Mrpl36 ENSMUSG00000112964 Gm23127 Arrdc3 Zbed3 ENSMUSG00000097932 Smim15 Rps3a3 ENSMUSG00000114775 Gm47464 Fst Gm47776 Gm10734 Gm48300 Ppp3cb 1810062O18Rik Slmap Gm50467 Tkt Gm49180 ENSMUSG00000115410 Traj32
Traj20 Traj19 Traj9 Traj7 Dad1 Abhd4 Ajuba Cma2 Gm19716 ENSMUSG00000102151 Gm18146 Nkx2-6 ENSMUSG00000092499 ENSMUSG00000114446 Nudt18 Lpar6 Naa16 Kbtbd6 Gm41230 Pou4f1 Gm54621 Rpl37 Dab2 Zfr Gm34150
Gm22353 Oxr1 Has2os Tyw2 Gm7691 Washc5 Nsmce2 Asap1 Ago2 Ptk2 Gm49066 ENSMUSG00000099958 Rpl8 Gga1 4930483J18Rik Ndufa6 Ncaph2 Lmf2 Fam186a Tfcp2 Gm15835 Gm26822 Bfar Pphln1-ps1 Tmem191
AA914427 Gnb1l Rtl10 Parl Abcc5 Atp13a3 ENSMUSG00000083903 Gm15657 Parp14 Cd86 Zdhhc23 Usf3 Cd200r1 Mir5118 ENSMUSG00000093988 Ncam2 Gart Hlcs Hmgn1 Get1 Tmem181a ENSMUSG00000116644 Dll1 Pdcd2 Chd1
Vmn1r-ps144 Zfp54 Zfp52 Gm7805 6330415G19Rik Tbc1d24 D330041H03Rik Luc7l ENSMUSG00000002250 Pi16 Tmem217 Zfp870 Zfp563 ENSMUSG00000096022 Lta Mir6974 Gtf2h4 ENSMUSG00000092368 2410017I17Rik H2-T7 Gm20545 Supt3 Dlk2 Gm5094 Pot1b
Mpnd Safb2 Khsrp Gm20703 Prkd3 ENSMUSG00000117446 Ercc3 Gypc Etf1 Dnajc18 Slc35a4 Apbb3 Pcdhgb6 Pcdhgc3 Sema6a Tnfaip8 Cep120 Zfp608 Gm4221 Csnk1a1 Sh3tc2 Adrb2 Gm9949 Psmg2 Cep76
Cfap53 Acaa2 Gm2116 Atp9b Tshz1 1810055G02Rik Gm36608 Mrpl11 Snx32 Kcnk7 Arl2 Nrxn2 Slc3a2 Wdr74 Stx5a Mir6992 Ms4a4b Or10q3 Osbp Trpm6 Rorb Anxa1 ENSMUSG00000118335 Rrp12 Gm50323
Hif1an Pax2 Slf2 ENSMUSG00000117981 Fam107b Rsu1 Gm13270 Abi1 Bbln Traf1 Scai Gm38236 Dlx1 Dlx1as Ube2l6 Or5m13 Or4c58 Fnbp4 Ddb2 Rag1 ENSMUSG00000096764 ENSMUSG00000099470 Ndufaf1 Pdia3 Catsper2
Hypk Serinc4 Duoxa1 ENSMUSG00000081219 Trpm7 Dnaaf9 Ap5s1 Pank2 Ralgapa2 Defb20 Kif3b Phf20 Chd6 Gm45447 Tox2 Gm14250 Prelid3b Gm37592 ENSMUSG00000106584 Ccna2 ENSMUSG00000054779 Mfsd8 Abhd18 Gm2011 Platr4
Gm37589 4931440P22Rik Mir8120 Sema4a Ubqln4 Lamtor2 Clk2 Slc50a1 Efna4 ENSMUSG00000097004 Arnt Tars2 Bola1 Nhlh2 Lrig2 ENSMUSG00000105659 Extl2 Fnbp1l Camk2d Hadh Aimp1 Tbck Npnt Gm19708 Gm43445
ENSMUSG00000105797 Rabggtb ENSMUSG00000065463 Gm24494 Gm43400 Fam110b Tmem64 Coq3 C9orf72 ENSMUSG00000084828 Fam219aos Sigmar1 Zfp189 Mrpl50 ENSMUSG00000082111 E130308A19Rik Slc31a2 Psip1 Mysm1 ENSMUSG00000086251 Itgb3bp Cdkn2c Eif2b3 Slc2a1 Rragc
Gm12905 ENSMUSG00000077323 Gm28872 Paqr7 Ldlrap1 Gm21969 Rcc2 ENSMUSG00000085922 Slc35e2 Cyp51 Kmt2e Il6 Khk Pi4k2b Pds5a Rhoh ENSMUSG00000106768 Septin11 Gm43173 Mrpl1 Gm43545 Pus1 Chek2 Hscb Mmab
Mvk ENSMUSG00000094377 ENSMUSG00000096243 Gm14508 Pebp1 Rbm19 Ptpn11 Fam216a Gpn3 Anapc7 Anapc5 Psmd9 Gm42425 Crcp Kctd7 Gm43012 Ppp1r35 Gpc2 Stag3 Gm43720 ENSMUSG00000108207 St7 Rncr4 Chchd3 Hipk2
